MP_ABNORMAL_GLUTAMINERGIC_NEURON_MORPHOLOGY
Mus musculus, MSigDB 2026.2.Mm, Mammalian Phenotype Ontology

any structural anomaly of the neurons that utilize glutamate as a neurotransmitter

Exact source: MP:0003247

Members (11):
Fgf2, Gpr158, Atoh1, Arfgef1, Kcnt1, Tlx3, Gigyf1, Helt, Lbx1, Arx, Ptf1a
